# regulation of hormone biosynthetic process

Organism: Canis lupus familiaris
Source: Gene Ontology annotations
Aspect: biological process
Evidence codes: IEA electronic annotation

Any process that modulates the frequency, rate or extent of the chemical reactions and pathways resulting in the formation of hormones.

Genes annotated directly (2):
- A0A8I3MKX3: involved in, IEA
- STC2 (stanniocalcin 2): involved in, IEA

Further genes annotated to more specific terms (6):
- ARNT (aryl hydrocarbon receptor nuclear translocator)
- CLCN2 (chloride voltage-gated channel 2)
- DGKQ (diacylglycerol kinase theta)
- EGR1 (early growth response 1)
- H6PD (hexose-6-phosphate dehydrogenase/glucose 1-dehydrogenase)
- HIF1A (hypoxia inducible factor 1 subunit alpha)

Identifier: GO:0046885
Synonyms: regulation of hormone anabolism; regulation of hormone biosynthesis; regulation of hormone formation; regulation of hormone synthesis
Parent terms: is a regulation of biosynthetic process; is a regulation of hormone metabolic process
Regulates: regulates hormone biosynthetic process
Child terms with annotated genes: positive regulation of hormone biosynthetic process (3); regulation of steroid hormone biosynthetic process (3); regulation of progesterone biosynthetic process (2)
